Disease: Kosaki overgrowth syndrome
Species: Homo sapiens
Database: DisGeNET, all sources
UMLS: C4225270
Class: Disease or Syndrome

Score 0.3 or more (1):
- PDGFRB (platelet derived growth factor receptor beta)

Score below 0.1, mostly text-mined (5):
- AKT1 (AKT serine/threonine kinase 1)
- PIK3CA (phosphatidylinositol-4,5-bisphosphate 3-kinase catalytic subunit alpha)
- PIK3CB (phosphatidylinositol-4,5-bisphosphate 3-kinase catalytic subunit beta)
- PIK3CD (phosphatidylinositol-4,5-bisphosphate 3-kinase catalytic subunit delta)
- PIK3CG (phosphatidylinositol-4,5-bisphosphate 3-kinase catalytic subunit gamma)
